regulation of cell cycle
Xenopus tropicalis, Gene Ontology annotations

Any process that modulates the rate or extent of progression through the cell cycle.

Identifier: GO:0051726
Synonyms: cell cycle modulation; cell cycle regulation; control of cell cycle progression; modulation of cell cycle progression; regulation of cell cycle progression; regulation of progression through cell cycle
Parent terms: is a regulation of cellular process
Regulates: regulates cell cycle
Child terms with annotated genes: regulation of mitotic cell cycle (134); regulation of cell cycle process (198); negative regulation of cell cycle (97); positive regulation of cell cycle (43); regulation of meiotic cell cycle (14)
Aspect: biological process
Evidence codes: IBA biological aspect of ancestor; IEA electronic annotation; ISS sequence or structural similarity

Genes annotated directly (4):
- gadd45a (growth arrest and DNA damage inducible alpha): acts upstream of or within, IEA | involved in, IBA
- gadd45b (growth arrest and DNA damage inducible beta): acts upstream of or within, IEA | involved in, IBA
- gadd45g (growth arrest and DNA damage inducible gamma): acts upstream of or within, IEA | involved in, IBA
- pclaf (PCNA clamp associated factor): acts upstream of or within, IEA; ISS

Genes annotated directly: acts upstream of or within, IEA (25):
- tfdp2 (transcription factor Dp-2)
- cdkn1a (cyclin-dependent kinase inhibitor 1A)
- rbl1 (retinoblastoma-like 1)
- ppm1g (protein phosphatase, Mg2+/Mn2+ dependent 1G)
- mdm4 (MDM4, p53 regulator)
- abl1 (ABL proto-oncogene 1, non-receptor tyrosine kinase)
- tada2a (transcriptional adaptor 2A)
- rb1 (retinoblastoma 1)
- phactr4 (phosphatase and actin regulator 4)
- pten (phosphatase and tensin homolog)
- tfdp1 (transcription factor Dp-1)
- LOC100495028 (regulator of cell cycle RGCC)
- rgcc (regulator of cell cycle)
- cdkn1b (cyclin-dependent kinase inhibitor 1B (p27, Kip1))
- mdm2 (MDM2 proto-oncogene)
- rbl2 (retinoblastoma-like 2)
- cdknx (cyclin-dependent kinase inhibitor xic1)
- usp16 (ubiquitin specific peptidase 16)
- zzz3 (zinc finger, ZZ-type containing 3)
- kat14 (lysine acetyltransferase 14)
- dot1l (DOT1-like histone H3K79 methyltransferase)
- cables1 (Cdk5 and Abl enzyme substrate 1)
- cables2 (Cdk5 and Abl enzyme substrate 2)
- yeats2 (YEATS domain containing 2)
- gas1 (growth arrest specific 1)

Genes annotated directly: acts upstream of or within, ISS (8):
- bap1 (BRCA1 associated deubiquitinase 1)
- bop1 (BOP1 ribosomal biogenesis factor)
- dtl (denticleless E3 ubiquitin protein ligase homolog)
- fbxo5 (F-box protein 5)
- id3 (inhibitor of DNA binding 3, HLH protein)
- pes1 (pescadillo ribosomal biogenesis factor 1)
- wdr12 (WD repeat domain 12)
- znf703 (zinc finger protein 703)

Genes annotated directly: involved in, IBA (16):
- birc2 (baculoviral IAP repeat containing 2)
- birc7 (baculoviral IAP repeat containing 7)
- cdk7 (cyclin-dependent kinase 7)
- csnk2a1 (casein kinase 2, alpha 1 polypeptide)
- jun (jun proto-oncogene)
- junb (jun B proto-oncogene)
- jund (jun D proto-oncogene)
- jund.2 (jun D proto-oncogene, gene 2)
- lin9 (lin-9 DREAM MuvB core complex component)
- LOC100490339 (uncharacterized LOC100490339)
- LOC100492519 (uncharacterized LOC100492519)
- LOC101733194 (uncharacterized LOC101733194)
- tbrg1 (transforming growth factor beta regulator 1)
- tsc1 (TSC complex subunit 1)
- tsc2 (TSC complex subunit 2)
- txlng (taxilin gamma)

Further genes annotated to more specific terms (217):
topbp1, anapc15, haspin, rab11fip4l, zw10, brcc3, myo16, wdr62, cdc26, saxo6, gmnn, bub1b, mapkbp1, miip, igf2, cited2, XB5832479, map9, spata22, donson, wapl, anapc4, chek1, nabp2, trip13,
cdk2ap2, spdl1, cdc25c, tex14, map10, uimc1, psme1, babam2, wdr76, cdc6, herc1, klhl13, LOC116406464, cdc27, eme2, ppp2r2d, ywhae, axin2, cul3, ankib1, ankrd53, insm1, nat9, rrm1, tpr,
LOC100488442, pagr1, usp44, plk4, klhl22, cep295, cdc25b, mre11, rad9b, cdk18, atr, tipin, pim1, brinp3, nek6, zwilch, rae1, eif2ak4, rad1, eme1, lcmt1, ccp110, psme3, mad2l1, brinp2,
pkmyt1, kank2, cdk14, LOC100489307, cdt1, anapc2, nme6, kntc1, anapc5, mad1l1, cdc23, plk3, cdk1, bora, znf207, c7h10orf90, anapc11, cenpe, rad9a, spice1, ccdc57, orc1, clspn, zfyve19, dcun1d3,
bub1, fsd1, cspp1, hus1, psme2, fbxo31, birc6, anapc7, cdk15, pim3, btc, rhno1, ttk, ccnf, brca1, foxm1, stra8, rab11fip3, rcc2, ndc80, hormad1, tent5b, stk35l, plk5, knstrn,
cdc25a, entr1, brinp1, tp53bp1, ect2, igf3, cdk5rap3, nek10, e4f1, timeless, tgfa, fancd2, tpx2, wac, cyld, cdk16, plk1, abraxas1, dyrk3, cdkn2d, nbn, chek2, rmi2, cul9, cdc14b,
usp28, ints13, anapc1, mdc1, cdc7, cdc14a, gpr132, pin1, wee1, cep120, ppp1r35, ccne2, nupr1, rpa2, atm, dlgap5, ticrr, npm1, chfr, babam1, dbf4, cdk5rap2, cdk10, cks1b, dbf4b,
cenpf, rab11fip4, cdkn2c, bub3, rad17, insm2, becn1, atxn10, cdkn2b, ankk1, afap1l2, ripply2, ccnd1, rock2, aurka, cep131, zfp36l2, alms1, rpgr, ccne1, rcc1, men1, cep76, fbxo43, ccndx,
etaa1, aurkb, wee2, cdca2, cdk5, ppp1r13b, mus81, znf830, mki67, atrip, cdc16, aven, sack1d, mtbp, mad2l1bp, spag5, senp6
